iModulon: NrdR iModulon
Species: Streptococcus pyogenes
Database: iModulonDB, dataset modulome
Regulator: NrdR
Category: Uncharacterized
Overlap with the known regulon: precision 80%, recall 80%
Method: independent component analysis of an RNA expression compendium
Expression variance explained: 0.27%

Member genes:
- SP5448_03520: hypothetical protein [Function unknown]
- nrdE_1 (SP5448_03990): ribonucleotide-diphosphate reductase subunit alpha [Nucleotide transport and metabolism]
- nrdH (SP5448_03995): glutaredoxin [Posttranslational modification, protein turnover, chaperones]
- nrdI_1 (SP5448_07770): ribonucleotide reductase [Nucleotide transport and metabolism]
- nrdF_2 (SP5448_07775): ribonucleoside-diphosphate reductase subunit beta [Nucleotide transport and metabolism]
- nrdG (SP5448_09050): ribonucleoside-triphosphate reductase activating protein [Posttranslational modification, protein turnover, chaperones]
- XK27_10930 (SP5448_09055): GNAT family acetyltransferase [Function unknown]
- yceM (SP5448_09060): oxidoreductase [Function unknown]
- SP5448_09065: 30S ribosomal protein S10 [Function unknown]
- nrdD (SP5448_09070): ribonucleoside-triphosphate reductase [Nucleotide transport and metabolism]
